# decreased circulating luteinizing hormone level

Organism: Mus musculus
Source: Mouse Genome Informatics, Mammalian Phenotype annotations of single-gene genotypes

lower than normal levels in the bloodstream of LH, the hormone that regulates steroid production by the interstitial cells of the testis and the ovary

Genes whose perturbation gives this phenotype (22):
- Lats1 (large tumor suppressor): Lats1<tm1Tx>/Lats1<tm1Tx> PMID:9988269
- Gnrhr (gonadotropin releasing hormone receptor): Gnrhr<Gt(181A6)Cmhd>/Gnrhr<Gt(181A6)Cmhd> PMID:20068010; Gnrhr<tm1(GNRHR1)Xen>/Gnrhr<tm1(GNRHR1)Xen> PMID:23632635; Gnrhr<tm1.1Bhr>/Gnrhr<tm1.1Bhr> PMID:22918878; 2 more
- Pgr (progesterone receptor): Pgr<tm1Bwo>/Pgr<tm1Bwo> PMID:10433223
- Tnfaip3 (tumor necrosis factor, alpha-induced protein 3): Tnfaip3<m1Apb>/Tnfaip3<m1Apb> PMID:35464428
- Cga (glycoprotein hormones, alpha subunit): Cga<tm1Sac>/Cga<tm1Sac> PMID:7544315
- Kiss1 (KiSS-1 metastasis-suppressor): Kiss1<tm1Coll>/Kiss1<tm1Coll> PMID:17563351
- Lhcgr (luteinizing hormone/choriogonadotropin receptor): Lhcgr<tm1.1Pnara>/Lhcgr<+> PMID:23861372
- Prl (prolactin): Prl<tm1Hmn>/Prl<tm1Hmn> PMID:9724019
- Sod1 (superoxide dismutase 1, soluble): Sod1<tm1Leb>/Sod1<tm1Leb> PMID:9724058
- Tacr2 (tachykinin receptor 2): Tacr2<tm1(KOMP)Wtsi>/Tacr2<tm1(KOMP)Wtsi> PMID:33427049
- Otx2 (orthodenticle homeobox 2): Otx2<tm1Pas>/Otx2<+> PMID:23811236
- Clock (clock circadian regulator): Clock<m1Jt>/Clock<m1Jt> PMID:15296754
- Crtc1 (CREB regulated transcription coactivator 1): Crtc1<Gt(XK522)Byg>/Crtc1<Gt(XK522)Byg> PMID:18758446
- Mirc33: Mirc33<em1Smoc>/Mirc33<em1Smoc> PMID:34135859
- Sirt1 (sirtuin 1): Sirt1<tm1Mcby>/Sirt1<tm1Mcby> PMID:18987333
- Npepps (aminopeptidase puromycin sensitive): Npepps<goku>/Npepps<goku> PMID:11376114
- Chd7 (chromodomain helicase DNA binding protein 7): Chd7<Gt(S20-7E1)Sor>/Chd7<+> PMID:21596839
- Nr1h3 (nuclear receptor subfamily 1, group H, member 3): Nr1h3<tm1Djm>/Nr1h3<tm1Djm> PMID:17341595
- Ghr (growth hormone receptor): Ghr<tm1Jjk>/Ghr<tm1Jjk> PMID:10067829
- Irs2 (insulin receptor substrate 2): Irs2<tm1Mfw>/Irs2<tm1Mfw> PMID:11014193
- Kiss1r (KISS1 receptor): Kiss1r<tm1Coll>/Kiss1r<tm1Coll> PMID:14573733; Kiss1r<Gt1Stei>/Kiss1r<Gt1Stei> PMID:17699664; Kiss1r<tm1.1Lex>/Kiss1r<tm1.1Lex> PMID:22067321
- Foxn1 (forkhead box N1): Foxn1<nu>/Foxn1<nu> PMID:11259083

Identifier: MP:0002773
Synonyms: decreased circulating luteinising hormone level; reduced circulating luteinising hormone level; reduced circulating luteinizing hormone level
Parent terms: is a decreased circulating gonadotropin level; is a decreased circulating pituitary hormone level; is a decreased luteinizing hormone level
